Relations of Homo sapiens PICALM in MSigDB transcription factor motif sets, through Pathway Commons

PICALM has its expression controlled by AHR; ARNT; ATF3; CBFA2T2; CBFA2T3; ESR1; ETS2; ETV4; GABPA; GABPB2; GTF3A; HNF4A; KAT2B; LEF1; MAX; MTF1; MYC; MYOD1; MYOG; NKX2-1; NR3C1; PAX4; REPIN1; RREB1; RUNX1.
PICALM has its expression controlled by RUNX2; SOX9; SP1; SPZ1; SREBF1; SRF; TAL1; TCF3; TCF4; TFAP4; UBP1; VDR; ZBTB14; ZIC1.